# mitochondrial transport

Organism: Gallus gallus
Source: Gene Ontology annotations
Aspect: biological process
Evidence codes: IBA biological aspect of ancestor

Transport of substances into, out of or within a mitochondrion.

Genes annotated directly (2):
- TATDN3 (TatD DNase domain containing 3): involved in, IBA
- SLC25A20 (solute carrier family 25 member 20): involved in, IBA

Further genes annotated to more specific terms (47):
- TIMM9 (translocase of inner mitochondrial membrane 9)
- PARK2 (parkin RBR E3 ubiquitin protein ligase)
- MTCH1 (mitochondrial carrier 1)
- TIMM44 (translocase of inner mitochondrial membrane 44)
- AIFM1 (apoptosis inducing factor, mitochondria associated 1)
- DNLZ (DNL-type zinc finger)
- TOMM22 (translocase of outer mitochondrial membrane 22)
- TIMM10 (translocase of inner mitochondrial membrane 10)
- TOMM40L (translocase of outer mitochondrial membrane 40 like)
- TIMM17B (translocase of inner mitochondrial membrane 17B)
- SFXN3 (sideroflexin 3)
- TIMM13 (translocase of inner mitochondrial membrane 13)
- AGK (acylglycerol kinase)
- CPT2 (carnitine palmitoyltransferase 2)
- DNAJC15 (DnaJ heat shock protein family (Hsp40) member C15)
- TOMM7 (translocase of outer mitochondrial membrane 7)
- ROMO1 (reactive oxygen species modulator 1)
- MPC1L (mitochondrial pyruvate carrier 1-like)
- SAMM50 (SAMM50 sorting and assembly machinery component)
- SLC25A39 (solute carrier family 25 member 39)
- TOMM20 (translocase of outer mitochondrial membrane 20)
- HSPA4 (heat shock protein family A (Hsp70) member 4)
- TIMM22 (translocase of inner mitochondrial membrane 22)
- PINK1 (PTEN induced putative kinase 1)
- SLC25A38 (solute carrier family 25 member 38)
- SLC25A29 (solute carrier family 25 member 29)
- A0A8V0YYD2
- TIMM23 (translocase of inner mitochondrial membrane 23)
- TOMM70 (translocase of outer mitochondrial membrane 70)
- TIMM10B (translocase of inner mitochondrial membrane 10B)
- GRPEL2 (GrpE like 2, mitochondrial)
- LOC121108872 (mitochondrial import receptor subunit TOM40 homolog)
- VDAC3 (voltage dependent anion channel 3)
- TIMM21 (translocase of inner mitochondrial membrane 21)
- VPS35 (VPS35 retromer complex component)
- SLC25A40 (solute carrier family 25 member 40)
- A0A3Q2UC75
- SFXN2 (sideroflexin 2)
- CHCHD4 (coiled-coil-helix-coiled-coil-helix domain containing 4)
- CCS (copper chaperone for superoxide dismutase)
- ABCB10 (ATP binding cassette subfamily B member 10)
- VDAC2 (voltage dependent anion channel 2)
- MPC2 (mitochondrial pyruvate carrier 2)
- TIMM8A (translocase of inner mitochondrial membrane 8A)
- SFXN4 (sideroflexin 4)
- HSPD1 (heat shock protein family D (Hsp60) member 1)
- GFER (growth factor, augmenter of liver regeneration)

Identifier: GO:0006839
Parent terms: is a intracellular transport
Child terms with annotated genes: mitochondrion to lysosome vesicle-mediated transport (3); mitochondrial transmembrane transport (32); mitochondrial protein import pathway (30)
